Structure: vulB1
Species: Caenorhabditis briggsae
Database: WormBase anatomy annotations
Description: adult vulval toroid cell, B1, formed by fusion of precursors of lineage names P5.papa and P7.ppap.
Identifier: WBbt:0006763
Parent terms: is a vulval cell

Genes expressed here (1):
- Cbr-hda-1 (Protein CBR-HDA-1): WBPaper00043890
